GO term: C2H2 zinc finger domain binding
Species: Sus scrofa
Database: Gene Ontology annotations
Description: Binding to a C2H2-type zinc finger domain of a protein. The C2H2 zinc finger is the classical zinc finger domain, in which two conserved cysteines and histidines co-ordinate a zinc ion.
Identifier: GO:0070742
Parent terms: is a protein domain specific binding
Aspect: molecular function
Evidence codes: IEA electronic annotation; ISS sequence or structural similarity

Genes annotated directly (1):
- WT1 (WT1 transcription factor): enables, IEA; ISS

Genes annotated directly: enables, IEA (11):
- THAP7 (THAP domain containing 7)
- SRRM2 (serine/arginine repetitive matrix 2)
- GATA1 (GATA binding protein 1)
- A0A287B5T3
- TAF9 (TATA-box binding protein associated factor 9)
- LOC110258620 (zinc finger X-linked protein ZXDB)
- LEF1 (lymphoid enhancer binding factor 1)
- HMGA2 (high mobility group AT-hook 2)
- MBD2 (methyl-CpG binding domain protein 2)
- EHMT2 (euchromatic histone lysine methyltransferase 2)
- ZXDC (ZXD family zinc finger C)
